# RPMI 2650

Organism: Homo sapiens
Source: Enrichr library DepMap CRISPR GeneDependency CellLines 2023
Set type: genes whose CRISPR knockout reduces the fitness of a cancer cell line
Resource: https://depmap.org/

Genes (511):
NDUFA13, MRPL50, MRPS7, NDUFAF5, MRPS15, PAGR1, SLC25A26, TEDC1, AARS2, MED7, CCDC93, STARD7, NDUFB4, DNAJC13, BRD1, AKIRIN1, EMC4, PEF1, TAF1D, ADRM1, ATXN10, ATP5MC2, XRCC4, NFE2L3, WARS2,
SLC25A19, MRPL47, ARID2, NOA1, TUBE1, IBA57, BRAP, MYCN, ATP5ME, LARS2, CARS2, KRTAP10-9, RTRAF, UBAP2L, LSM12, NDE1, MCMBP, KIAA1143, SINHCAF, OTUD5, MEN1, MDM4, SMARCD1, LRRC37A3, H2AC7,
PIGB, MTIF2, PPM1G, COX6C, QRSL1, DPY30, HNRNPA1L2, NDUFS1, ZMYM2, GFM1, CYC1, HSD17B12, CA5A, SAMD4B, RNASEH2A, RNASEH2C, MRPS33, WDR4, TADA3, PYM1, PTCD1, PAX9, PPM1D, NDUFB6, CEP131,
NARS2, OR4K1, UQCC3, INTS13, HNRNPR, OR4C46, EIF2AK3, COX4I1, VPS29, MRPS9, MRPS35, ATP5MG, BRD2, MYG1, ERAL1, TAF4, FOXA2, NXT1, PSPC1, EHMT2, NME2, GOT2, GCN1, HMGN1, DDX1,
TMEM242, C19orf25, OR4K2, MRM2, HSPA14, RAB10, OR4N2, CHTF8, DACH1, PSTK, RSRC2, GCSH, POLE4, SFTA2, CDC25A, SLC30A9, COIL, HIGD2A, ZW10, PTTG1, HADHA, SOWAHC, DICER1, CYS1, RING1,
MRPL16, ZNF593, MRPS27, LEMD2, SMARCA4, TKT, MDM2, PUS1, ERCC4, SEPHS2, PHC1, GTPBP10, RBM12, MRPL18, PAPOLA, SGPP1, NDUFA8, IRS4, MRPL22, SPMAP1, KRTAP19-3, MTG1, POT1, PPA2, HSD17B10,
PIGH, MRPL40, ZMYND8, MRPL17, CEP97, NDUFS3, NDUFAF7, PLG, ATP5PF, UQCRQ, RARS2, POLR1G, DYRK1A, ZNHIT1, SREK1, HCN2, RILP, METTL17, DOT1L, BRCA1, GATAD2A, SLC35B2, MRPL19, ANAPC13, KLHL11,
NDUFA6, USP1, FH, TLCD1, CRAMP1, USP17L13, KNTC1, NACA2, WDR89, PDSS1, PDCD6, EIF5B, MRPL52, SEPSECS, SCAF4, COX5B, PSME3, VEZT, PPIH, RAD51B, MSI2, AHCYL1, CDIN1, MATR3, C1QBP,
COX18, UQCC2, UCHL5, USE1, ATP2B1, SUPT20H, GRSF1, CDH11, CLUH, KMT2A, FBXO28, EED, C18ORF21, MTFMT, CSPG4, ATP5MC1, POLG, MICOS10, NDUFB5, DDX28, EEFSEC, HARS2, DNAJC19, UBA6, COA3,
SPATA31A7, TJP1, LIPT1, RRP36, COX10, NIPBL, OR1E2, GOLGA8N, SRRM2, TRIT1, MZT2A, MRPL46, NMNAT1, UQCC1, BCS1L, TAF5L, PDE12, COA6, TRUB2, MRPS6, POLG2, UBB, GTPBP8, EZH2, NASP,
MRE11, NDUFV1, ADAT3, DROSHA, RNF168, PDZK1, MEAF6, SLC31A1, MMGT1, MRPL15, REXO2, NDUFA1, COQ7, NCKAP1, FAAP20, SNRNP48, PNKP, PDCL, MRPL58, MT2A, CDK6, TADA2B, MRPL54, SDHB, PHF12,
NFRKB, WDR26, SET, GJC1, RPP25L, FBLIM1, NDUFAF2, NDUFA10, SYNCRIP, CITED4, MRPS30, COX14, EARS2, TUFM, MRPL14, NFU1, CNN2, GADD45GIP1, SCG5, APEX2, RANBP1, MIPEP, POTEH, MRPS25, NDUFB8,
CDV3, RICTOR, KHDRBS1, APLP1, PSENEN, FAR2, C17orf58, DCTN1, MRPS26, HAPSTR1, NDUFS2, HK2, GPAT2, DLST, GLRX5, STAG2, XRCC2, ADAM11, NUTM2A, KAT7, LIG1, NDUFA9, KLF16, TRUB1, NDUFC1,
COA5, APH1A, BRCA2, GNG5, CACNB3, AIFM1, UQCR11, DHX30, DEPDC1, ARPP19, TRMT1, TUBD1, MIOS, INTS14, SLC25A5, LIAS, UQCRB, PCNP, MRPL12, NAF1, PARN, UNC50, ZNF91, ITGAV, NUBPL,
SPAG5, TADA1, HOXC11, MRPS17, CMC1, MGAT2, UBR5, NSUN4, ATXN2, SDHA, NDUFAF4, RNF11, KRTAP17-1, SRSF9, CCDC137, KRTAP5-1, MRPS31, MEMO1, POLE3, PYURF, SLC2A1, ACTR5, NSMCE4A, COQ5, C6orf136,
TOMM70, PSMG1, LIG3, MRPL28, NDUFB11, PDSS2, AURKAIP1, DCPS, ACAD9, NDUFB2, FOXRED1, MRPL3, NDUFV2, PET117, ATP1B3, GATB, ADSS2, NDUFS7, MRPS28, ZC3H3, TMSB10, VTI1B, MACIR, BOLA3, MT1X,
TMX2, BARD1, PRORP, SSBP1, GOLGA6D, GFM2, ISCA1, H2BC3, TSLIG3B, ZNF479, COQ2, SCO2, KRTAP4-3, NDUFA5, NDUFAF6, FOSL2, ZNF532, SLX9, RTN4IP1, EXOC7, MRPL48, TNNT2, TOR2A, C16orf86, TIMMDC1,
POC1A, RNF123, MRPS2, TRMT2B, METTL1, RPUSD4, INS, SDHAF2, MPRIP, HNRNPA2B1, POM121, DMAC2, OXSM, MRPL9, COX11, SCNM1, TSC22D2, UQCR10, MED10, TRMT10C, GATC, TFB1M, NME6, SMARCC1, DMAC1,
NGRN, TAF11, KRTAP5-3, UBE2O, MRPL23, RCC1L, CD2BP2, FASTKD5, GNAQ, FARS2, HCCS, RIF1, RANBP3, MANF, MORF4L1, THOC6, TEFM, ZWILCH, MRPL24, SLC25A51, CENPP, SERF2, ATRX, PTK2, DARS2,
VCF2, HUS1, SUZ12, MIMS1, H2AC8, COA7, MTRF1L, ZBTB38, PHF23, CXXC1, ZNF236, FDX1, ENO1, NUTM1, LSM14A, MTERF4, TWNK, MRPL2, DPY19L2, PRDX2, CS, MRPL20, MRPL51, MRPL13, KIAA2013,
TAF13, DLD, MRPS18B, TRIP13, KLF5, NDUFA2, COXFA4, SFR1, NDUFAF3, MAP1LC3B, EP300
